# WAY-301159

Organism: Homo sapiens
Source: Probes & Drugs

Targets (10):
- ALDH1A1 (aldehyde dehydrogenase 1 family member A1): biochemical pActivity 4.4
- KDM4E (lysine demethylase 4E): biochemical pActivity 5.35
- NFKB1 (nuclear factor kappa B subunit 1): biochemical pActivity 5.55
- NFKB2 (nuclear factor kappa B subunit 2): biochemical pActivity 5.55
- NPC1 (NPC intracellular cholesterol transporter 1): biochemical pActivity 5.45
- PHKA2 (phosphorylase kinase regulatory subunit alpha 2): biochemical pActivity 4.55
- RAB9A (RAB9A, member RAS oncogene family): biochemical pActivity 5.8
- RELA (RELA proto-oncogene, NF-kB subunit): biochemical pActivity 5.55
- SKN-1: biochemical pActivity 4.45
- SMN1 (survival of motor neuron 1, telomeric): biochemical pActivity 4.9
